Organism: Mus musculus
Source: PathWhiz, Enrichment Map gene sets
Note: members projected from human orthologs

Genes (28):
Alox12, Cyp2j6, Alox5, Alox8, Alox15, Alox12b, Ggt1, Ephx2, Cyp2e1, Cyp2c65, Cyp2b10, Cyp4f17, Prxl2b, Ptgs1, Ltc4s, Tbxas1, Ptgs2, Ptges, Ptgis, Cyp4a32, Cyp4f18, Gpx1, Ptgds, Cbr1, Cyp4f15,
Cyp2u1, Akr1c18, Lta4h

Pathway: Acetylsalicylic Acid Action Pathway
Identifier: PW000128
